# essential thrombocythemia

Organism: Homo sapiens
Source: Alliance of Genome Resources disease annotations
Evidence codes: IAGP association of genotype and phenotype; IDA direct assay; IEA electronic annotation; IEP expression pattern

A myeloproliferative neoplasm that is characterized by sustained thrombocytosis in the blood, increased numbers of large, mature megakaryocytes in the bone marrow, and episodes of thrombosis and/or hemorrhage and that results in the overproduction of platelets.

Associated genes (11):
- MYB (MYB proto-oncogene, transcription factor): implicated via orthology, IEA based on Myb (Mmu)
- ELANE (elastase, neutrophil expressed): marker, IEP PMID:18768782
- CD36 (CD36 molecule (CD36 blood group)): marker, IEP PMID:8555064
- CD40LG (CD40 ligand): marker, IEP PMID:22196954
- MPL (MPL proto-oncogene, thrombopoietin receptor): marker, IEP PMID:11122159 | implicated, IAGP PMID:14764528
- CALR (calreticulin): implicated via orthology, IEA based on Calr (Mmu) | implicated, IAGP PMID:24496303; IAGP PMID:25860380; IAGP
- THPO (thrombopoietin): marker, IEP PMID:9425899 | implicated, IAGP PMID:9425899; IAGP
- SH2B3 (SH2B adaptor protein 3): implicated, IAGP
- VCAM1 (vascular cell adhesion molecule 1): marker, IEP PMID:24434346
- JAK2 (Janus kinase 2): implicated via orthology, IEA based on Jak2 (Mmu) | implicated, IAGP PMID:23130336
- VWF (von Willebrand factor): implicated, IDA PMID:25876231

Identifier: DOID:2224
Synonyms: autosomal dominant thrombocytoses; autosomal dominant thrombocytosis; essential thrombocythaemia; Essential Thrombocythemias; familial thrombocytosis; Hemorrhagic Thrombocythemia
Parent terms: is a myeloproliferative neoplasm; is a thrombocytosis
